microRNA set: FAM199X
Species: Homo sapiens
Database: miEAA, miRTarBase mature

microRNAs (26):
- hsa-miR-106b-5p
- hsa-miR-124-3p
- hsa-miR-1253
- hsa-miR-125b-5p
- hsa-miR-132-3p
- hsa-miR-155-5p
- hsa-miR-192-5p
- hsa-miR-208a-5p
- hsa-miR-208b-5p
- hsa-miR-2278
- hsa-miR-3127-3p
- hsa-miR-3184-3p
- hsa-miR-335-3p
- hsa-miR-3659
- hsa-miR-382-5p
- hsa-miR-4303
- hsa-miR-4658
- hsa-miR-4682
- hsa-miR-4762-3p
- hsa-miR-4798-5p
- hsa-miR-574-5p
- hsa-miR-627-3p
- hsa-miR-6756-3p
- hsa-miR-6790-5p
- hsa-miR-6802-3p
- hsa-miR-6832-3p
